abnormal pericardial cavity morphology
Mus musculus, Mouse Genome Informatics, Mammalian Phenotype annotations of single-gene genotypes

any structural anomaly of the anatomical body cavity in which the heart lies; the pericardial cavity forms in the lateral plate mesoderm above the buccopharyngeal membrane, as part of the early intraembryonic coelom, and is initially continuous with the two early pleural cavities

Identifier: MP:0012501
Synonyms: abnormal cavitas pericardiaca morphology; abnormal cavity of pericardial sac; abnormal pericardial celom morphology; abnormal pericardial coelom morphology; abnormal pericardial space morphology
Parent terms: is a abnormal heart morphology
Child terms with annotated genes: pericardial edema (85); hemopericardium (46)

Genes whose perturbation gives this phenotype (14):
- Dll4 (delta like canonical Notch ligand 4): Dll4<tm1Jrt>/Dll4<+> PMID:15466159
- Foxh1 (forkhead box H1): Foxh1<tm1Jlw>/Foxh1<tm1Jlw> PMID:11358869
- Gm5544 (predicted gene 5544): Gm5544<tm1a(KOMP)Wtsi>/Gm5544<tm1a(KOMP)Wtsi>
- Gys1 (glycogen synthase 1, muscle): Gys1<Gt(OST33395)Lex>/Gys1<Gt(OST33395)Lex> PMID:15282316
- Hhex (hematopoietically expressed homeobox): Hhex<tm1Rbe>/Hhex<tm1Rbe> PMID:10804184
- Hif1a (hypoxia inducible factor 1, alpha subunit): Hif1a<tm1Jhu>/Hif1a<tm1Jhu> PMID:9436976
- Itgb8 (integrin beta 8): Itgb8<tm1Lfr>/Itgb8<tm1Lfr> PMID:12050137
- Pabir1 (PP2A A alpha (PPP2R1A) and B55A (PPP2R2A) interacting phosphatase regulator 1): Pabir1<em2Yhua>/Pabir1<+> PMID:36715298
- Por (cytochrome p450 oxidoreductase): Por<tm1Cbk>/Por<tm1Cbk> PMID:11742006
- Ptprj (protein tyrosine phosphatase receptor type J): Ptprj<tm1Taka>/Ptprj<tm1Taka> PMID:12588999
- Rxra (retinoid X receptor alpha): Rxra<tm1Rev>/Rxra<tm1Rev> PMID:7926783
- T (brachyury, T-box transcription factor T): T/T
- Vcl (vinculin): Vcl<tm1Eda>/Vcl<tm1Eda> PMID:9486805
- Wasf2 (WASP family, member 2): Wasf2<tm1Tta>/Wasf2<tm1Tta> PMID:12879075

Further genes annotated to more specific terms (117):
- 2700049A03Rik (RIKEN cDNA 2700049A03 gene)
- 4933427D14Rik (RIKEN cDNA 4933427D14 gene)
- Abi1 (abl interactor 1)
- Actn4 (actinin alpha 4)
- Adamts3 (ADAM metallopeptidase with thrombospondin type 1 motif 3)
- Adgrg6 (adhesion G protein-coupled receptor G6)
- Ago2 (argonaute RISC catalytic subunit 2)
- Aip (aryl-hydrocarbon receptor-interacting protein)
- Ankrd17 (ankyrin repeat domain 17)
- Apela (apelin receptor early endogenous ligand)
- Baiap2 (brain-specific angiogenesis inhibitor 1-associated protein 2)
- Bicra (BRD4 interacting chromatin remodeling complex associated protein)
- Bmp10 (bone morphogenetic protein 10)
- Braf (B-Raf proto-oncogene, serine/threonine kinase)
- C2cd3 (C2 calcium-dependent domain containing 3)
- Casp8 (caspase 8)
- Cbfb (core binding factor beta)
- Ccm2 (cerebral cavernous malformation 2)
- Cdh2 (cadherin 2)
- Cep164 (centrosomal protein 164)
- Cep20 (centrosomal protein 20)
- Cfl1 (cofilin 1, non-muscle)
- Cflar (CASP8 and FADD-like apoptosis regulator)
- Commd9 (COMM domain containing 9)
- Cpt2 (carnitine palmitoyltransferase 2)
- Csnk2a1 (casein kinase 2, alpha 1 polypeptide)
- Cxadr (coxsackie virus and adenovirus receptor)
- Cyp11a1 (cytochrome P450, family 11, subfamily a, polypeptide 1)
- Disp1 (dispatched RND transporter family member 1)
- Dnaaf2 (dynein, axonemal assembly factor 2)
- Dnmt3l (DNA methyltransferase 3-like)
- Dsg2 (desmoglein 2)
- Dync2li1 (dynein cytoplasmic 2 light intermediate chain 1)
- Eng (endoglin)
- Epo (erythropoietin)
- Epor (erythropoietin receptor)
- F2 (coagulation factor II)
- F2r (coagulation factor II thrombin receptor)
- Fbn1 (fibrillin 1)
- Fbxl5 (F-box and leucine-rich repeat protein 5)
- Fbxw7 (F-box and WD-40 domain protein 7)
- Flrt2 (fibronectin leucine rich transmembrane protein 2)
- Flt4 (FMS-like tyrosine kinase 4)
- Fuz (fuzzy planar cell polarity protein)
- Gab1 (growth factor receptor bound protein 2-associated protein 1)
- Grk2 (G protein-coupled receptor kinase 2)
- Hacd2 (3-hydroxyacyl-CoA dehydratase 2)
- Hand1 (heart and neural crest derivatives expressed 1)
- Has2 (hyaluronan synthase 2)
- Heg1 (heart development protein with EGF-like domains 1)
- Hira (histone cell cycle regulator)
- Hopx (HOP homeobox)
- Hspg2 (perlecan (heparan sulfate proteoglycan 2))
- Ift46 (intraflagellar transport 46)
- Ift57 (intraflagellar transport 57)
- Intu (inturned planar cell polarity protein)
- Itgav (integrin alpha V)
- Jup (junction plakoglobin)
- Kdm6a (lysine (K)-specific demethylase 6A)
- Kif3a (kinesin family member 3A)
- Kras (Kras proto-oncogene, GTPase)
- l11Jus19
- l4Jus25
- Lats2 (large tumor suppressor 2)
- Lpar4 (lysophosphatidic acid receptor 4)
- Map3k7 (mitogen-activated protein kinase kinase kinase 7)
- Mapk7 (mitogen-activated protein kinase 7)
- Mib1 (MIB E3 ubiquitin protein ligase 1)
- Mir1a-2 (microRNA 1a-2)
- Mrtfa (myocardin related transcription factor A)
- Mrtfb (myocardin related transcription factor B)
- Mus81 (MUS81 structure-specific endonuclease subunit)
- Myh10 (myosin, heavy polypeptide 10, non-muscle)
- Myl7 (myosin, light polypeptide 7, regulatory)
- Naca (nascent polypeptide-associated complex alpha polypeptide)
- Nkx2-5 (NK2 homeobox 5)
- Nodal (nodal growth differentiation factor)
- Notch2 (notch 2)
- Nprl3 (nitrogen permease regulator-like 3)
- Numb (NUMB endocytic adaptor protein)
- Nup133 (nucleoporin 133)
- Pdgfra (platelet derived growth factor receptor, alpha polypeptide)
- Pibf1 (progesterone immunomodulatory binding factor 1)
- Pkd1 (polycystin 1, transient receptor potential channel interacting)
- Pkn2 (protein kinase N2)
- Pkp2 (plakophilin 2)
- Prmt7 (protein arginine N-methyltransferase 7)
- Rad51d (RAD51 paralog D)
- Rasip1 (Ras interacting protein 1)
- Rb1 (RB transcriptional corepressor 1)
- Rev3l (REV3 like, DNA directed polymerase zeta catalytic subunit)
- Rheb (Ras homolog enriched in brain)
- Rnf7 (ring finger protein 7)
- Rtel1 (regulator of telomere elongation helicase 1)
- Runx1 (runt related transcription factor 1)
- S1pr1 (sphingosine-1-phosphate receptor 1)
- Shox2 (SHOX homeobox 2)
- Smo (smoothened, frizzled class receptor)
- Sox7 (SRY (sex determining region Y)-box 7)
- Ssr2 (signal sequence receptor, beta)
- Tal1 (T cell acute lymphocytic leukemia 1)
- Tbx2 (T-box 2)
- Tbx3 (T-box 3)
- Tbx4 (T-box 4)
- Tcea1 (transcription elongation factor A (SII) 1)
- Tcf21 (transcription factor 21)
- Tdg (thymine DNA glycosylase)
- Tgfbr1 (transforming growth factor, beta receptor I)
- Tgfbr2 (transforming growth factor, beta receptor II)
- Tmsb4x (thymosin, beta 4, X chromosome)
- Ttn (titin)
- Ube4b (ubiquitination factor E4B)
- Wnk1 (WNK lysine deficient protein kinase 1)
- Wt1 (WT1 transcription factor)
- Xiap (X-linked inhibitor of apoptosis)
- Zfpm1 (zinc finger protein, multitype 1)
- Zfpm2 (zinc finger protein, multitype 2)
